Terminal effector T cell, Bone marrow
Homo sapiens, CellMarker 2.0

Papers: Heterogeneity of human anti-viral immunity shaped by virus, tissue, age, and sex. Cell reports 2021 (PMID 34852222)
Tissue: Bone marrow
Condition: normal

Marker genes (1):
- CD45RA: review (PMID 34852222)
